MIR199A2 (Homo sapiens): relations recorded in curated interaction databases

MIR199A2 interacts with ADARB1 (BioGRID) [PMID 28431233]; AIMP1 (BioGRID) [PMID 28431233]; APOBEC3B (BioGRID) [PMID 28431233]; AQR (BioGRID) [PMID 28431233]; ATF1 (BioGRID) [PMID 28431233]; C1QBP (BioGRID) [PMID 28431233]; CPSF1 (BioGRID) [PMID 28431233]; CRTAP (BioGRID) [PMID 28431233]; DARS1 (BioGRID) [PMID 28431233]; DDX1 (BioGRID) [PMID 28431233]; DDX21 (BioGRID) [PMID 28431233]; DDX3X (BioGRID) [PMID 28431233]; DHX36 (BioGRID) [PMID 28431233]; EIF2AK2 (BioGRID) [PMID 28431233]; EPRS1 (BioGRID) [PMID 28431233]; ERAL1 (BioGRID) [PMID 28431233]; FAM98A (BioGRID) [PMID 28431233]; FAM98B (BioGRID) [PMID 28431233]; FUS (BioGRID) [PMID 28431233]; HNRNPA0 (BioGRID) [PMID 28431233]; HNRNPA1 (BioGRID) [PMID 28431233]; HNRNPA2B1 (BioGRID) [PMID 28431233]; HNRNPA3 (BioGRID) [PMID 28431233]; HNRNPF (BioGRID) [PMID 28431233]; HNRNPH1 (BioGRID) [PMID 28431233].
MIR199A2 interacts with HNRNPH2 (BioGRID) [PMID 28431233]; HNRNPH3 (BioGRID) [PMID 28431233]; HNRNPK (BioGRID) [PMID 28431233]; HNRNPL (BioGRID) [PMID 28431233]; HNRNPM (BioGRID) [PMID 28431233]; HNRNPR (BioGRID) [PMID 28431233]; IARS1 (BioGRID) [PMID 28431233]; IGF2BP1 (BioGRID) [PMID 28431233]; IGF2BP2 (BioGRID) [PMID 28431233]; IGF2BP3 (BioGRID) [PMID 28431233]; KNOP1 (BioGRID) [PMID 28431233]; LARP7 (BioGRID) [PMID 28431233]; LIN28A (BioGRID) [PMID 28431233]; LRPPRC (BioGRID) [PMID 28431233]; MARS1 (BioGRID) [PMID 28431233]; MATR3 (BioGRID) [PMID 28431233]; MSI2 (BioGRID) [PMID 28431233]; NOL6 (BioGRID) [PMID 28431233]; NONO (BioGRID) [PMID 28431233]; NUDT21 (BioGRID) [PMID 28431233]; PDCD11 (BioGRID) [PMID 28431233]; PLOD1 (BioGRID) [PMID 28431233]; PRMT1 (BioGRID) [PMID 28431233]; PTBP1 (BioGRID) [PMID 28431233]; PTBP3 (BioGRID) [PMID 28431233].
MIR199A2 interacts with PUF60 (BioGRID) [PMID 28431233]; PUM1 (BioGRID) [PMID 28431233]; PUM2 (BioGRID) [PMID 28431233]; QARS1 (BioGRID) [PMID 28431233]; RARS1 (BioGRID) [PMID 28431233]; RBFOX2 (BioGRID) [PMID 28431233]; RBM14 (BioGRID) [PMID 28431233]; RBM14-RBM4 (BioGRID) [PMID 28431233]; RTCA (BioGRID) [PMID 28431233]; RTCB (BioGRID) [PMID 28431233]; SF3A1 (BioGRID) [PMID 28431233]; SF3B1 (BioGRID) [PMID 28431233]; SF3B2 (BioGRID) [PMID 28431233]; SF3B3 (BioGRID) [PMID 28431233]; SFPQ (BioGRID) [PMID 28431233]; SPOUT1 (BioGRID) [PMID 28431233]; STRBP (BioGRID) [PMID 28431233]; SYNCRIP (BioGRID) [PMID 28431233]; TAF15 (BioGRID) [PMID 28431233]; TRA2A (BioGRID) [PMID 28431233]; TRA2B (BioGRID) [PMID 28431233]; U2SURP (BioGRID) [PMID 28431233]; UPF1 (BioGRID) [PMID 28431233]; UTP20 (BioGRID) [PMID 28431233]; YBX1 (BioGRID) [PMID 28431233].
MIR199A2 interacts with YBX2 (BioGRID) [PMID 28431233]; YBX3 (BioGRID) [PMID 28431233].